GO term: myelin maintenance
Species: Gallus gallus
Database: Gene Ontology annotations
Description: The process of preserving the structure and function of mature myelin. This includes maintaining the compact structure of myelin necessary for its electrical insulating characteristics as well as the structure of non-compact regions such as Schmidt-Lantermann clefts and paranodal loops. This does not include processes responsible for maintaining the nodes of Ranvier, which are not part of the myelin sheath.
Identifier: GO:0043217
Synonyms: myelin sheath maintenance
Parent terms: is a plasma membrane organization; part of myelination
Child terms with annotated genes: central nervous system myelin maintenance (3); peripheral nervous system myelin maintenance (2)
Aspect: biological process
Evidence codes: IEA electronic annotation; ISS sequence or structural similarity

Genes annotated directly (2):
- ABCD2 (ATP binding cassette subfamily D member 2): involved in, IEA
- DEGS1 (delta 4-desaturase, sphingolipid 1): involved in, ISS

Further genes annotated to more specific terms (5):
CLU, FA2H, MPP5, MYRF, NDRG1
